Organism: Xenopus tropicalis
Source: Gene Ontology annotations
Aspect: molecular function
Evidence codes: IEA electronic annotation; ISS sequence or structural similarity

Genes annotated directly (2):
- dtwd1 (DTW domain containing 1): enables, IEA; ISS
- dtwd2 (DTW domain containing 2): enables, IEA

GO term: tRNA-uridine aminocarboxypropyltransferase activity
Catalysis of the reaction: a uridine in tRNA + S-adenosyl-L-methionine = a 3-[(3S)-3-amino-3-carboxypropyl]uridine in tRNA + S-methyl-5'-thioadenosine + H+.
Identifier: GO:0016432
Parent terms: is a transferase activity, transferring alkyl or aryl (other than methyl) groups; is a catalytic activity, acting on a tRNA
